RP11-800A3.7
Homo sapiens, miEAA, NPInter mature

microRNAs (3):
- hsa-miR-296-3p
- hsa-miR-331-3p
- hsa-miR-106a-3p
